# nuclear lumen (GO:0031981)

Organism: Caenorhabditis elegans
Source: WormEnrichr library GO Cellular Component AutoRIF
Set type: genes linked to the term through PubMed papers that mention both

Genes (20):
- pha-4 (Defective pharyngeal development protein 4)
- unc-73 (CRAL-TRIO domain-containing protein;DH domain-containing protein;Rho guanine nucleotide exchange factor 26;Triple functional domain protein)
- rsef-1 (Ras and EF-hand domain-containing protein homolog)
- zmp-1 (Matrix metalloproteinase-A)
- exc-6 (Excretory canal abnormal protein 6)
- exc-5 (DH domain-containing protein)
- cyk-1 (WAPL domain-containing protein)
- vha-20 (Renin receptor-like C-terminal transmembrane spanning segment domain-containing protein)
- fos-1 (Transcription factor fos-1)
- cdc-42 (Cell division control protein 42 homolog)
- egl-43 (Zinc finger protein egl-43)
- ooc-5 (Torsin-like protein)
- him-4 (EGF-like domain-containing protein;Ig-like domain-containing protein)
- unc-53 (Adapter protein unc-53;Calponin-homology (CH) domain-containing protein)
- mig-10 (Abnormal cell migration protein 10)
- cdh-3 (Cadherin-3)
- smo-1 (Small ubiquitin-related modifier)
- inft-2 (FH2 domain-containing protein)
- nhr-31 (Nuclear hormone receptor family member nhr-31)
- zyg-12 (Zygote defective protein 12)
